# UCUGGGU

Organism: Mus musculus
Source: miEAA, miRBase Seed family mature

microRNAs (1):
mmu-miR-3090-5p
